GRXCR1 (Homo sapiens): relations recorded in curated interaction databases

GRXCR1 interacts with ALAS1 (IntAct/BioGRID) [PMID 32296183]; BAIAP2L2 (BioGRID) [PMID 32296183]; CAP2 (IntAct/BioGRID) [PMID 32296183]; CARNMT1 (BioGRID) [PMID 33961781]; GSN (BioGRID) [PMID 33961781]; INCA1 (IntAct/BioGRID) [PMID 32296183]; KLHL24 (BioGRID) [PMID 33961781]; PGAM4 (BioGRID) [PMID 33961781]; PICK1 (IntAct/BioGRID) [PMID 32296183]; PPP1CA (IntAct/BioGRID) [PMID 19389623]; PPP1CC (BioGRID) [PMID 33961781]; PRDM6 (IntAct/BioGRID) [PMID 32296183]; SCIN (BioGRID) [PMID 33961781]; SDCBP (IntAct/BioGRID) [PMID 32296183]; SNX32 (IntAct/BioGRID) [PMID 32296183]; TEX11 (IntAct/BioGRID) [PMID 32296183]; VPS4B (BioGRID) [PMID 33961781].